Disease: primary autosomal recessive microcephaly 16
Species: Mus musculus
Database: Alliance of Genome Resources disease annotations
Description: A primary autosomal recessive microcephaly that has material basis in homozygous or compound heterozygous mutation in the ANKLE2 gene on chromosome 12q24.
Identifier: DOID:0070289
Synonyms: ANKLE2-RELATED CONDITION; MCPH16
Parent terms: is a autosomal recessive primary microcephaly
Evidence codes: IEA electronic annotation

Associated genes (1):
- Ankle2 (ankyrin repeat and LEM domain containing 2): implicated via orthology, IEA based on ANKLE2 (Hsa), Ankle2 (Dme), ankle2 (Dre)
